Pauciarticular chronic arthritis
Homo sapiens, Enrichr library Rare Diseases AutoRIF ARCHS4 Predictions

Set type: genes associated with a disease
Resource: https://amp.pharm.mssm.edu/geneshot/

Genes (200):
ADA2, ADGRE2, ADORA2A, AIF1, AMPD3, AOAH, APBB1IP, APOBEC3G, APOL2, APOL3, APOL6, ARHGAP25, ARHGDIB, ARPC1B, B2M, BATF, BCL3, C1QB, C1QC, C2, C3AR1, CASP1, CASP4, CASP5, CCL3,
CCL3L1, CCL3L3, CCR1, CCR5, CCRL2, CD274, CD4, CD40, CD48, CD52, CD53, CD68, CD74, CD86, CDC42SE1, CORO1A, CSF1R, CTSH, CTSS, CTSZ, CYBA, CYTH1, CYTH4, DAZAP2, DHX58,
DOCK2, DUSP2, EHD1, EMP3, EPSTI1, FCER1G, FCGRT, FGD2, GBP2, GMFG, GPR132, GPR84, GPSM3, HCK, HCLS1, HELZ2, HLA-A, HLA-B, HLA-DMA, HLA-DMB, HLA-DPA1, HLA-DPB1, HLA-DQB1, HLA-DRA, HLA-DRB3,
HLA-E, ICAM1, IFI16, IFI30, IFI35, IFIH1, IGFLR1, IL10, IL10RA, IL15RA, IL1B, IL1RN, IL27, IL2RG, IL32, IRAK2, IRF1, IRF5, IRF7, IRF9, ISG20, ITGAX, JAK3, LAP3, LAPTM5,
LCP1, LCP2, LGALS9, LILRB1, LILRB2, LILRB3, LILRB4, LITAF, LPXN, LSP1, LYN, MAN2B1, MGAT1, MMP19, MSC, MX2, MYD88, MYO1G, NCF1, NCF1C, NCF2, NCKAP1L, NFKB1, NFKB2, NFKBIE,
NINJ1, NOD2, NPL, OAS1, OAS2, OASL, OSCAR, PARP10, PARP14, PARVG, PFKFB3, PIK3AP1, PIK3R5, PILRA, PLAAT4, PLAUR, PLEK, PPP1R18, PRKCD, PSMB10, PSMB9, PTPN6, PTPRCAP, RAC2, RASSF5,
RELB, RHBDF2, RHOG, RNF19B, RPS6KA1, RUNX3, SAMSN1, SASH3, SBNO2, SELPLG, SHFL, SIGLEC1, SIGLEC9, SLAMF1, SLAMF7, SLC15A3, SLC43A2, SOCS1, SOCS3, SOD2, SP110, SP140, SQOR, STAT5A, STAT6,
STX11, SUSD6, TAP1, TBXAS1, TCIRG1, THEMIS2, TICAM1, TLR2, TNFAIP2, TNFAIP8, TNFRSF14, TNFRSF1B, TNIP1, TNIP3, TRAC, TRAF1, TRBC2, TRIM21, TRIM22, TYMP, UNC93B1, VAV1, WAS, WIPF1, ZC3H12A
